Organism: Homo sapiens
Source: miEAA, NPInter mature

microRNAs (13):
hsa-miR-152-3p, hsa-miR-1909-3p, hsa-miR-199a-5p, hsa-miR-199b-5p, hsa-miR-212-5p, hsa-miR-296-3p, hsa-miR-328-3p, hsa-miR-330-3p, hsa-miR-370-3p, hsa-miR-532-3p, hsa-miR-551a, hsa-miR-6893-3p, hsa-miR-760

microRNA set: TIMM44
